# acute disseminated encephalomyelitis

Organism: Rattus norvegicus
Source: Rat Genome Database disease ontology annotations
Evidence codes: ISO sequence orthology

An encephalomyelitis characterized by inflammation located in brain and located in spinal cord that damages myelin. It usually occurs after viral infection, but also following vaccination, bacterial or parasitic infection.

Genes annotated directly (4):
- Ifng (interferon gamma): disease progression, ISO PMID:11063842
- Nefl (neurofilament light chain): disease progression, ISO PMID:31383792
- RT1-Bb (RT1 class II, locus Bb): susceptibility, ISO PMID:19722042; ISO PMID:22786832
- RT1-Db1 (RT1 class II, locus Db1): susceptibility, ISO PMID:19722042; ISO PMID:22786832

Identifier: DOID:639
Synonyms: acute disseminated encephalitis; acute disseminated encephalomyelitides; ADEM; postexanthem encephalomyelitis; postinfectious encephalomyelitis
Parent terms: is a encephalomyelitis; is a Demyelinating Autoimmune Diseases, CNS; is a viral infectious disease
